# Gq/11-coupled serotonin receptor activity (GO:0001587)

Organism: Homo sapiens
Source: miEAA, GO Annotations indirect mature

microRNAs (7):
hsa-miR-203a-3p, hsa-miR-22-3p, hsa-miR-4251, hsa-miR-4303, hsa-miR-4329, hsa-miR-580-3p, hsa-miR-6761-5p
